positive regulation of IP-10 production
Rattus norvegicus, Gene Ontology annotations

Any process that activates or increases the frequency, rate, or extent of production of IP-10.

Identifier: GO:0071660
Synonyms: positive regulation of chemokine (C-C motif) ligand 10 production; positive regulation of CXCL10 production
Parent terms: is a positive regulation of chemokine production; is a regulation of IP-10 production
Regulates: positively regulates IP-10 production
Aspect: biological process
Evidence codes: IEA electronic annotation; ISO sequence orthology

Genes annotated directly (2):
- Mavs (mitochondrial antiviral signaling protein): involved in, ISO
- Dhx35 (DEAH-box helicase 35): involved in, IEA; ISO
